Gene list: MYC 18555785 ChIP-Seq MESCs Mouse
Species: Mus musculus
Database: Enrichr library ChEA 2022
Study: PMID:18555785
Set type: target genes near binding peaks of a transcription factor in ChIP experiments
Resource: https://maayanlab.cloud/chea3/

Genes (852):
Fndc3a, Mrps33, F3, Atf4, Xpo1, Eif4e2, Srpk1, Gtpbp10, Ptrh2, Rpl23a, Scfd2, Cox8a, Sin3a, Psmb2, Pigyl, Tpr, Ywhae, Nup155, Nup98, Rnf4, Wdr75, Nanos1, Mrps24, Prkdc, Klhl21,
Parp1, U2af1, Rpl12, Sumo1, Exosc7, Gdf15, Lyrm1, Eef1a1, Uhrf1, Sf3a1, Eif5, Gclc, Msto1, Pdss1, Akap8l, Phf10, Armc8, Pdcd11, Eif2a, Yrdc, Laptm4a, Cstf3, Nudcd3, Trim27, Nubp1,
Mif, Hspd1, Umps, Morf4l1, Anln, FUT10, Hmox1, Exosc2, Rsrc2, Gusb, Rpl35, Adam9, Hook2, Cpsf1, Mthfd2, Mib1, Fkbp4, Foxn2, Rps18, Rnps1, Csnk2a2, Rpp14, Sfxn1, Odc1, Foxh1,
Pwp1, Plk4, Smc2, Rps6ka2, Nusap1, Tsr1, E2f3, Cdca4, Dnaja3, Gfer, Vapa, Wdr3, Cfl1, Mrpl45, Rraga, Rps2, Nudcd2, Rpl3, Pdcd2l, Denr, Cldn4, Prpf38b, Noc3l, Svop, Slc25a3,
Rps27a, Dlst, Smarca4, Nucks1, Mthfd1, Dimt1, Timm50, Eef2, Yy1, Dolk, Guf1, Tm2d3, Rps20, Ppp1r8, Tpk1, Alms1, Cacybp, Pafah1b2, Fkbp3, Nolc1, Nme4, Tlcd1, Ahcy, Hint1, Ccdc125,
Mbtps2, Ciapin1, Heatr3, Foxj3, Ppp2r2a, Klf11, Actb, Mto1, Eif4ebp1, Cct4, Mcm2, Taf15, Mlh1, Arhgef4, Wdr55, Ssb, Ppan, Rplp2, Rnaseh2c, Tpt1, Rps6, Ppcdc, Mtrr, Zc3hav1l, Txn2,
Sox12, Pcf11, Phlda3, Chrac1, Dph5, Aven, Rpl27a, Iws1, Syngr2, Tmem64, Tfam, Adk, Rpl10, Pigw, Ebp, Rpl7, Mtch2, Mrm1, Nudt19, Ehmt2, Ebna1bp2, Rpl10a, Cdca7, Cad, Zdhhc24,
Atad3a, Ecsit, Kcnk5, Fkbp11, Wee1, Usp14, Rpl36a, Rpl36al, Pdap1, Rpp25, Top2a, Ddx5, Csde1, Cenpb, Yipf3, Mthfd1l, Hsd17b12, Lyar, Atxn3, Fau, Lsr, Nup62, Prmt6, Trmt1, Npepl1, Rpl6,
Ewsr1, Set, Gja1, Mrpl3, Cox7b, Uap1l1, Ddx11, C1qbp, Ndufa13, Rabep1, Tm9sf2, Rps23, Tmem69, Rpl29, Tra2a, Jmy, Thumpd3, Aasdhppt, Asxl2, Ctnnb1, Ppp1r14a, Cct2, Zc3h15, Strap, Cdk5rap3,
Asns, Mrpl54, Sf3b2, Dsn1, Nudt1, Rrm2, Pdcd2, Strn3, Rcc1, Hemk2, Fut9, Rae1, Rnf17, Tfrc, Agk, Rpl22, Cbfb, Sfpq, Alg11, Pin1, Rad23a, Fntb, Tceal8, Rpl23, Pex1,
Rps15, Rpl4, Nvl, Fkbp1a, Ngrn, Rbm43, Cdc34, Rpl27, Nudt6, Atic, Dffb, Tmem185b, Ube2j2, Rsl1d1, Gnl3, Pus3, Trmt11, Xylb, Rps9, Rad52, Rps27, Arl6ip1, Cdipt, Lrch3, Rps17,
Nrf1, Rccd1, Slc35e1, Esrra, Ndufs3, Rps3, Exosc4, Taf1c, Tkt, Polr2e, Rhebl1, Zcchc3, Dcakd, Pdk1, Prdm5, Clpb, Tnfrsf10b, Chst12, Hif1a, Lyrm7, Dlc1, Mrpl24, Abcf2, Lactb2, Myo1d,
Stc2, Slc9a8, Hspe1, Ppp2r3c, Trub1, Rpl17, Arv1, Polr3d, Nagk, Actr3b, Wdr74, Rapgef6, Ttc33, Ppib, Ccdc85b, Cox7c, Nme2, Btf3l4, Mrpl11, Atxn10, Smarce1, Extl2, Nthl1, Cdk10, Thg1l,
Rpl38, Slc6a9, Rpl26, Snx3, Rbm14, Nomo1, Uchl1, Rps29, Carm1, Uck2, Tnpo2, Ankib1, Gemin5, Cd320, Tmem42, St7l, Rpl11, Heatr1, Cobl, Slc20a2, Ppia, Eif2b3, Itfg2, Spint2, St13,
Eif4g2, Prpf31, Xpo5, Ivns1abp, Mbtps1, Rpsa, Sirt1, E2f1, Atp13a1, Rpl5, Hps3, Gtf2h5, Prdx3, Pcna, Raf1, Tfb2m, Siah2, Klf13, Cse1l, Atp1b3, Akap12, Nol7, Casd1, Paics, Pdxk,
Rbm19, Sf3b4, Ogdhl, Nme1, Ecd, Ldlr, Tnfrsf21, Eef1g, Mnt, Sod1, Wasf1, Ppcs, Dis3, Fahd1, Gcnt1, Dbr1, Hexa, Lsm4, Rps21, Sec24a, Eefsec, Ccpg1, Pank4, Pif1, Elmod2,
Cox10, Slc35f2, Fem1c, Pla2g6, Gng5, Msh4, Alg8, Kbtbd3, Bag5, Rps8, Eef1b2, Scpep1, Slc43a2, Prdx2, Rpl13, Psmd12, Ddx55, Sec23ip, Eif5b, Mcm7, Hrk, Prpf19, Snrpe, Otud4, Luc7l,
Gmeb2, Alg2, Alad, Mphosph10, Nfyc, Rps5, Slc19a2, Rpl36, Bcat1, Pigb, Rps27l, Farsb, Mdn1, Eif2s2, Srrm2, Toe1, Cpsf3, Jagn1, Eny2, Zzz3, Nup35, Tex10, Nol12, Cutc, Nol9,
Ndufs4, Bclaf1, Usp15, Abce1, Mrpl20, Ing3, Lysmd2, Tsku, Ttc32, Hira, Rps15a, E2f4, Fbxo27, L1td1, Rps25, Coxfa4, Ranbp1, Pa2g4, Mageb3, Snrpd1, Rnf141, Nmd3, Trim44, Arl6ip6, Senp6,
Slc30a5, Rps6kc1, Mrpl50, Cul7, Dnajc7, Rplp1, Ppp1cc, Cbx7, Wdr48, Coq2, Slc3a2, Tcof1, Rps24, Immt, Fpgs, Acvr2b, Pltp, Aatf, Abcc1, Pwp2, Cebpg, Rgmb, Rnaseh2b, Pmf1, Aspm,
Pole4, Sass6, Angptl4, Shmt1, Jtb, Zc3h8, Sf1, Tbl1xr1, Serbp1, Slc7a1, Myo5a, Got2, Thap4, Ehmt1, Tuba1c, Fnip1, Usp10, Mcat, Zdhhc1, Gtf3a, Plk1, P2rx4, Gcsh, Dnajc2, Ywhaz,
Ddx18, Yars2, Vps33b, Tcerg1, Eftud2, Utp14a, Ddx51, Mecr, Etf1, Pfkfb3, Trip13, Aldh16a1, Rpl18, Rpl7l1, Kif13a, Psmd7, Mtx1, Ddb1, Prmt3, Cdca7l, Arhgdig, Btf3, Tmem87b, Eif1, Xrcc5,
Rps7, Fastkd5, Lamp1, Rbm15, Lrrc40, Atp2a2, Trit1, Alkbh2, B4galnt2, Rps13, Rangap1, Bzw2, Grsf1, Rpl7a, Lsg1, Snrpa1, Pus1, Prkab2, Rfesd, Repin1, Psrc1, Exosc10, Zmat3, Snrpa, Cyb5d2,
Ocel1, Ilf3, Fubp1, Ccdc86, Sf3b3, Isy1, Smyd5, Mrto4, Eif4a3, Nol6, Ldlrad3, Tmem97, Wdr70, Eif2ak3, Timm23, Dbnl, Comtd1, Mrpl23, Evc2, Nap1l4, Lsm6, Rbm3, Adat1, Ccdc106, Cenpt,
Bax, Eda2r, Smyd3, Khsrp, Mrps2, Calr3, Nob1, Rcl1, Hscb, Setd6, Rpl32, Aldoa, Bag1, Oip5, Mettl1, Vps35, Gtf2i, Sp1, Naca, Ing5, Hsp90ab1, Minpp1, Casp2, Eef1e1, Dus4l,
Midn, Fbxl19, Nat10, Nudc, Slc35h1, Gorasp1, Mrpl38, Limk2, Rps3a1, Tmem80, Kif20a, Rpl18a, Ankrd28, Seh1l, Grwd1, Smc1b, Spg7, Klc1, Prdx1, Sars2, Cfdp1, Mrps18b, Mrps28, Mrps35, Cd63, Exosc5,
Sumo3, Dock7, Sall1, Adm2, Ttll4, Gls, Thap7, Nras, Rbm39, Degs1, Eaf1, Ly6e, Rad9b, Cenpo, Fasn, Apbb2, Snx10, Tcf15, Cops7a, Pex12, Cetn3, Ncoa5, Tm9sf4, Sdad1, Mcm6,
Rpa2, Map2k7, Rhbdd3, Nipsnap1, Pcolce2, Hunk, Fbxw8, Rpl21, Rpl30, Timm17a, Atp6v1f, Lap3, Ltv1, Insig1, Pdrg1, Apoc1, Rps19, Abhd10, Ung, Rpl31, Ddx46, Eif4ebp2, Crcp, Med11, Taf6l,
Rps14, Emg1, Pprc1, Wdr36, Gfpt2, Ubap2, Rps12, Krr1, Xkr8, Kpnb1, Ddx21, Fundc2, Asb6, Mcm5, Fus, Tbc1d15, Isyna1, Cct7, Dusp12, Ccdc116, Banf1, Rpl37, Tob2, Akap1, Nle1,
Matr3, Mphosph9, Ilkap, Tpm3, Mrpl16, Adpgk, Rpl28, Slc25a11, Tmem44, Slbp, Mnd1, Dctd, Pcbp2, Ifrd2, Fxn, Eif4g3, Cks1b, Calr, Nsl1, Polg2, Slc39a7, Tardbp, Mrpl33, Tbc1d25, Unk,
Rsu1, Rsbn1, Prmt1, Dhodh, Nlgn2, Prc1, Ttl, Nup153, Smoc1, Syce2, Cct6a, Cct5, Mrpl13, Cd164, Capzb, Parn, Chchd4, Bag3, Med31, Rfc4, Cpz, Ap4s1, Tmod3, Jrk, Acly,
Hmgn1, Npm3, Ercc3, Hax1, Kpna2, Ranbp17, Tmed10, Tmem41a, Shmt2, Aebp2, B3galt6, Alg5, Yme1l1, Tgfbrap1, Pnrc1, Pfkl, Prmt7, Cdca5, Tbl2, Cops3, Ears2, Sac3d1, Tbl3, Nufip1, Olig1,
Npm1, Rab34, Utp18, Fancl, Aldh3a2, Pdia5, Nhlrc1, Yap1, Kti12, Rpl15, Ywhaq, Cirbp, Rpl8, Fiz1, Cebpz, Ccnl1, Poli, Rpn1, Slc16a6, Nubp2, Ube2d1, Dnd1, Hspa8, Otud6b, Dclre1a,
Fbxl3, Pomt1, Rnf8, Pisd, Chka, Dtd1, Cdadc1, Bnip3l, Kctd13, Dhx15, Hyal2, Xpot, Trib3, Dhx30, Tsfm, Drap1, Suv39h2, Incenp, Mcl1, Ccnt2, Ndufb5, Ndor1, Gnptab, Scrib, Rtn4
